Organism: Homo sapiens
Source: ScType database
Tissue: Muscle

Expressed markers (15):
- ITGB3 (integrin subunit beta 3)
- TMEM40 (transmembrane protein 40)
- GP6 (glycoprotein VI platelet)
- LIPH (lipase H)
- RP4-655J12.4
- RP11-480G7.1
- PF4 (platelet factor 4)
- ITGA2B (integrin subunit alpha 2b)
- GNAZ (G protein subunit alpha z)
- TUBB1 (tubulin beta 1 class VI)
- ELOVL7 (ELOVL fatty acid elongase 7)
- SLC66A1LP (solute carrier family 66 member 1 like, pseudogene)
- RP11-170N16.2
- PTGS1 (prostaglandin-endoperoxide synthase 1)
- DCLRE1A (DNA cross-link repair 1A)

Cell type: Megakaryocytes, Muscle
